GO term: positive regulation of eukaryotic translation initiation factor 4F complex assembly
Species: Gallus gallus
Database: Gene Ontology annotations
Description: Any process that activates or increases the frequency, rate or extent of eukaryotic translation initiation factor 4F complex assembly.
Identifier: GO:1905537
Synonyms: positive regulation of eIF-4F assembly; positive regulation of eIF4F assembly; up regulation of eIF-4F assembly; up regulation of eIF4F assembly; up regulation of eukaryotic translation initiation factor 4F complex assembly; up-regulation of eIF-4F assembly
Parent terms: is a positive regulation of protein-containing complex assembly; is a regulation of eukaryotic translation initiation factor 4F complex assembly
Regulates: positively regulates eukaryotic translation initiation factor 4F complex assembly
Aspect: biological process
Evidence codes: IEA electronic annotation

Genes annotated directly (1):
- EIF4G1 (eukaryotic translation initiation factor 4 gamma 1): involved in, IEA
